Organism: Homo sapiens
Source: Harmonizome dataset HMDB Metabolites of Enzymes
Set type: metabolite
Association: protein-metabolite associations by manual literature curation
Measurement: association by literature curation

Genes (34):
- APOE (apolipoprotein E)
- PNLIPRP1 (pancreatic lipase related protein 1)
- CPT2 (carnitine palmitoyltransferase 2)
- LPL (lipoprotein lipase)
- PLB1 (phospholipase B1)
- CPT1A (carnitine palmitoyltransferase 1A)
- APOA1 (apolipoprotein A1)
- MTTP (microsomal triglyceride transfer protein)
- MOGAT1 (monoacylglycerol O-acyltransferase 1)
- PNLIP (pancreatic lipase)
- APOA4 (apolipoprotein A4)
- SLC27A1 (solute carrier family 27 member 1)
- PNLIPRP2 (pancreatic lipase related protein 2 (gene/pseudogene))
- MOGAT2 (monoacylglycerol O-acyltransferase 2)
- LIPC (lipase C, hepatic type)
- DGAT1 (diacylglycerol O-acyltransferase 1)
- CD36 (CD36 molecule (CD36 blood group))
- LIPA (lipase A, lysosomal acid type)
- LIPG (lipase G, endothelial type)
- MOGAT3 (monoacylglycerol O-acyltransferase 3)
- CES1 (carboxylesterase 1)
- APOB (apolipoprotein B)
- PNPLA3 (patatin like domain 3, 1-acylglycerol-3-phosphate O-acyltransferase)
- APOA5 (apolipoprotein A5)
- LIPE (lipase E, hormone sensitive type)
- PNPLA4 (patatin like domain 4, phospholipase and triacylglycerol lipase)
- CEL (carboxyl ester lipase)
- LIPF (lipase F, gastric type)
- APOC3 (apolipoprotein C3)
- CPT1B (carnitine palmitoyltransferase 1B)
- MGLL (monoglyceride lipase)
- DGAT2 (diacylglycerol O-acyltransferase 2)
- CETP (cholesteryl ester transfer protein)
- P4HB (prolyl 4-hydroxylase subunit beta)

Set: TG(20:4(5Z,8Z,11Z,14Z)/20:3n6/22:5(7Z,10Z,13Z,16Z,19Z))
Link: http://www.hmdb.ca/metabolites/HMDB54218
